Cell type: Dorsal Excitatory Neuron 5, spinal cord
Species: Homo sapiens
Database: Human Reference Atlas ASCT+B tables
Located in: lumbar spinal cord dorsal horn
Organ: spinal cord
References: https://doi.org/10.1016/j.neuron.2023.01.007

Gene markers (3):
- IQGAP2 (IQ motif containing GTPase activating protein 2)
- PDE11A (phosphodiesterase 11A)
- RELN (reelin)
